L-aspartate:2-oxoglutarate transaminase activity
Candida albicans SC5314, Gene Ontology annotations

Catalysis of the reaction: L-aspartate + 2-oxoglutarate = oxaloacetate + L-glutamate.

Identifier: GO:0004069
Synonyms: L-aspartate:2-oxoglutarate aminotransferase activity
Parent terms: is a amino acid transaminase activity
Aspect: molecular function
Evidence codes: IBA biological aspect of ancestor

Genes annotated directly (3):
- AAT1 (aspartate transaminase): enables, IBA
- AAT21 (aspartate transaminase): enables, IBA
- AAT22 (Aat22p): enables, IBA
